microRNA set: NONHSAG031559
Species: Homo sapiens
Database: miEAA, NPInter mature

microRNAs (38):
hsa-miR-1249-3p, hsa-miR-138-2-3p, hsa-miR-181b-3p, hsa-miR-185-3p, hsa-miR-187-3p, hsa-miR-192-3p, hsa-miR-193b-3p, hsa-miR-199a-5p, hsa-miR-199b-5p, hsa-miR-204-3p, hsa-miR-211-3p, hsa-miR-215-5p, hsa-miR-296-3p, hsa-miR-299-3p, hsa-miR-3129-5p, hsa-miR-3184-3p, hsa-miR-326, hsa-miR-328-3p, hsa-miR-330-3p, hsa-miR-331-3p, hsa-miR-339-5p, hsa-miR-370-3p, hsa-miR-423-5p, hsa-miR-4262, hsa-miR-4306,
hsa-miR-450a-1-3p, hsa-miR-4644, hsa-miR-485-3p, hsa-miR-491-3p, hsa-miR-520d-5p, hsa-miR-520f-3p, hsa-miR-532-3p, hsa-miR-543, hsa-miR-615-3p, hsa-miR-6884-5p, hsa-miR-6893-3p, hsa-miR-744-3p, hsa-miR-874-3p
